cortisol metabolic process
Gallus gallus, Gene Ontology annotations

The chemical reactions and pathways involving cortisol, the steroid hormone 11-beta-17,21-trihydroxypregn-4-ene-3,20-dione. Cortisol is synthesized from cholesterol in the adrenal gland and controls carbohydrate, fat and protein metabolism and has anti-inflammatory properties.

Identifier: GO:0034650
Synonyms: cortisol metabolism
Parent terms: is a glucocorticoid metabolic process; is a primary alcohol metabolic process; is a ketone metabolic process; is a olefinic compound metabolic process; is a tertiary alcohol metabolic process
Child terms with annotated genes: cortisol biosynthetic process (3)
Aspect: biological process
Evidence codes: IBA biological aspect of ancestor

Genes annotated directly: involved in, IBA (4):
CYP11A1 CYP27A1 CYP27C1 CYP24A1

Further genes annotated to more specific terms (3):
- CACNA1H (calcium voltage-gated channel subunit alpha1 H)
- CYP17A1 (cytochrome P450 family 17 subfamily A member 1)
- CYP21A1 (cytochrome P450 family 21 subfamily A member 2)
